positive regulation of late endosome to lysosome transport (GO:1902824)
Mus musculus, miEAA, GO Annotations indirect mature

microRNAs (1):
- mmu-miR-26a-5p
